# M15.92 Protein modification

Organism: Homo sapiens
Source: BloodGen3 blood transcription modules
Method: co-expression across 16 blood transcriptome conditions

Genes (18):
AFF4 ARMCX3 BBS4 CC2D1B EIF4G1 FAM219B GXYLT1 HS.7572 MPLKIP OPA1 PTPRA RAB11FIP2 RPS6KB2 SEC22C TGIF1 TM2D1 UBE2Q1 ZRANB2

Module aggregate: A6
